Phenotype: cyst cell
Species: Drosophila melanogaster
Database: FlyBase phenotype annotations (phenotypic class, or the anatomical structure affected)

Genes whose perturbation gives this phenotype (1):
- Nup154 (Nucleoporin 154kD): Nup154<tlp1> PMID:9732281; Nup154<tlp2> PMID:9732281
